# PMC10363146-41598 2023 38681 MOESM1 ESM.pdf-477-BMX BMX

Organism: Homo sapiens
Source: Enrichr library Rummagene kinases
Set type: gene sets mined from supplementary tables of open-access papers
Resource: https://rummagene.com/

Genes (26):
- AFAP1 (actin filament associated protein 1)
- AGO2 (argonaute RISC catalytic component 2)
- ASTE1 (asteroid structure-specific endonuclease 1)
- BMAL2 (basic helix-loop-helix ARNT like 2)
- CARTPT (CART prepropeptide)
- CXCR3 (C-X-C motif chemokine receptor 3)
- DHX36 (DEAH-box helicase 36)
- FPR1 (formyl peptide receptor 1)
- IL5RA (interleukin 5 receptor subunit alpha)
- KDM6B (lysine demethylase 6B)
- KIF9 (kinesin family member 9)
- LRRC37A (leucine rich repeat containing 37A)
- LRRC37A2 (leucine rich repeat containing 37 member A2)
- LRRC37A3 (leucine rich repeat containing 37 member A3)
- LRRC37B (leucine rich repeat containing 37B)
- MAGEL2 (MAGE family member L2)
- NDRG4 (NDRG family member 4)
- NEDD4 (NEDD4 E3 ubiquitin protein ligase)
- PABIR1 (PP2A Aalpha (PPP2R1A) and B55A (PPP2R2A) interacting phosphatase regulator 1)
- PILRB (paired immunoglobin like type 2 receptor beta)
- SCN10A (sodium voltage-gated channel alpha subunit 10)
- SH3GL2 (SH3 domain containing GRB2 like 2, endophilin A1)
- SLC27A3 (solute carrier family 27 member 3)
- SLC5A4 (solute carrier family 5 member 4)
- STAB1 (stabilin 1)
- ZMYND15 (zinc finger MYND-type containing 15)

Study: PMC10363146
